GO term: ribosomal small subunit export from nucleus
Species: Xenopus tropicalis
Database: Gene Ontology annotations
Description: The directed movement of a ribosomal small subunit from the nucleus into the cytoplasm.
Identifier: GO:0000056
Synonyms: ribosomal small subunit export from cell nucleus; ribosomal small subunit export out of nucleus; ribosomal small subunit transport from nucleus to cytoplasm; ribosomal small subunit-nucleus export
Parent terms: is a ribosomal subunit export from nucleus
Aspect: biological process
Evidence codes: IBA biological aspect of ancestor; IEA electronic annotation

Genes annotated directly (1):
- nup88 (nucleoporin 88kDa): acts upstream of or within, IEA | involved in, IBA

Genes annotated directly: involved in, IBA (4):
- npm1 (nucleophosmin (nucleolar phosphoprotein B23, numatrin))
- xpo1 (exportin 1)
- ltv1 (LTV1 ribosome biogenesis factor)
- nop9 (NOP9 nucleolar protein)
